VEGFA
Homo sapiens, Harmonizome dataset Guide to Pharmacology Protein Ligands of Receptors

vascular endothelial growth factor A. This gene is a member of the PDGF/VEGF growth factor family and encodes a protein that is often found as a disulfide linked homodimer. This protein is a glycosylated mitogen that specifically acts on endothelial cells and has various effects, including mediating increased vascular permeability, inducing angiogenesis, vasculogenesis and endothelial cell growth, promoting cell migration, and inhibiting apoptosis. Elevated levels of this protein is linked to POEMS syndrome, also known as Crow-Fukase syndrome. Mutations in this gene have been associated with proliferative and nonproliferative diabetic retinopathy. Alternatively spliced transcript variants, encoding either freely secreted or cell-associated isoforms, have been characterized. There is also evidence for the use of non-AUG (CUG) translation initiation sites upstream of, and in-frame with the first AUG, leading to additional isoforms. [provided by RefSeq, Jul 2008] (NCBI Entrez Gene Database, 7422)

Link: http://www.guidetopharmacology.org/GRAC/LigandDisplayForward?ligandId=7422
Set type: ligand (protein)
Association: receptor-ligand (protein) associations by expert curation
Measurement: association by literature curation

Genes (2):
KDR, FLT1
